# GO0046549 retinal cone cell development

Organism: Mus musculus
Source: miEAA, miRWalk GO mature

microRNAs (2):
mmu-miR-362-5p, mmu-miR-541-5p
